# JAK Inhibitor I

Organism: Homo sapiens
Source: DSigDB
Evidence: kinase inhibitor profiling, RBC panel

Targets (24):
- PLK3 (polo like kinase 3): 10.99% of control activity at 0.5uM
- STK4 (serine/threonine kinase 4): 6.84% of control activity at 0.5uM
- JAK1 (Janus kinase 1): 2.54% of control activity at 0.5uM
- TYK2 (tyrosine kinase 2): 1.48% of control activity at 0.5uM
- JAK3 (Janus kinase 3): 0.44% of control activity at 0.5uM
- STK3 (serine/threonine kinase 3): 5.45% of control activity at 0.5uM
- JAK2 (Janus kinase 2): 1.37% of control activity at 0.5uM
- ULK1 (unc-51 like autophagy activating kinase 1): 12.78% of control activity at 0.5uM
- STK17A (serine/threonine kinase 17a): 6.42% of control activity at 0.5uM
- DAPK3 (death associated protein kinase 3): 2.18% of control activity at 0.5uM
- MYLK (myosin light chain kinase): 9.03% of control activity at 0.5uM
- PRKG2 (protein kinase cGMP-dependent 2): 14.27% of control activity at 0.5uM
- PRKD3 (protein kinase D3): 10.81% of control activity at 0.5uM
- PLK1 (polo like kinase 1): 10.48% of control activity at 0.5uM
- FLT3 (fms related receptor tyrosine kinase 3): 13.58% of control activity at 0.5uM
- PRKD1 (protein kinase D1): 8.19% of control activity at 0.5uM
- MELK (maternal embryonic leucine zipper kinase): 5.23% of control activity at 0.5uM
- CHEK2 (checkpoint kinase 2): 0.72% of control activity at 0.5uM
- PRKD2 (protein kinase D2): 6.13% of control activity at 0.5uM
- DAPK1 (death associated protein kinase 1): 3.03% of control activity at 0.5uM
- AURKB (aurora kinase B): 11.19% of control activity at 0.5uM
- NUAK1 (NUAK family kinase 1): 3.04% of control activity at 0.5uM
- TNK2 (tyrosine kinase non receptor 2): 4.36% of control activity at 0.5uM
- NTRK3 (neurotrophic receptor tyrosine kinase 3): 6.81% of control activity at 0.5uM
